Gene set: Schmorl's nodes
Species: Homo sapiens
Database: Enrichr library PheWeb 2019
Set type: genes mapped to variants associated with a trait
Resource: http://pheweb.sph.umich.edu/

Genes (10):
- SFMBT2 (Scm like with four mbt domains 2)
- CFAP418 (cilia and flagella associated protein 418)
- ZNF608 (zinc finger protein 608)
- GPAM (glycerol-3-phosphate acyltransferase, mitochondrial)
- RARB (retinoic acid receptor beta)
- SILC1 (sciatic injury induced lincRNA upregulator of SOX11)
- GLT1D1 (glycosyltransferase 1 domain containing 1)
- CREB3L3 (cAMP responsive element binding protein 3 like 3)
- SLC25A15 (solute carrier family 25 member 15)
- ANK1 (ankyrin 1)
